Organism: Homo sapiens
Source: DISEASES (Jensen lab), experiments channel; confidence from 1 to 5

Genes annotated directly: confidence 1, TIGA (90):
- ABHD6 (abhydrolase domain containing 6, acylglycerol lipase)
- ADM5 (adrenomedullin 5 (putative))
- ANXA6 (annexin A6)
- ARL14 (ARF like GTPase 14)
- ATG5 (autophagy related 5)
- BCL2L12 (BCL2 like 12)
- BLK (BLK proto-oncogene, Src family tyrosine kinase)
- C11orf24 (chromosome 11 open reading frame 24)
- C1QTNF2 (C1q and TNF related 2)
- CCDC116 (coiled-coil domain containing 116)
- CDC37 (cell division cycle 37, HSP90 cochaperone)
- CDHR5 (cadherin related family member 5)
- CPT1C (carnitine palmitoyltransferase 1C)
- DEAF1 (DEAF1 transcription factor)
- DGKQ (diacylglycerol kinase theta)
- DNASE1L3 (deoxyribonuclease 1L3)
- DRD4 (dopamine receptor D4)
- EIF4H (eukaryotic translation initiation factor 4H)
- ELN (elastin)
- EPS8L2 (EPS8 signaling adaptor L2)
- FAM167A (family with sequence similarity 167 member A)
- FCGRT (Fc gamma receptor and transporter)
- FDX2 (ferredoxin 2)
- FGFRL1 (fibroblast growth factor receptor like 1)
- FLNB (filamin B)
- GAK (cyclin G associated kinase)
- GLS (glutaminase)
- GPX3 (glutathione peroxidase 3)
- HECTD4 (HECT domain E3 ubiquitin protein ligase 4)
- HLA-DRB5 (major histocompatibility complex, class II, DR beta 5)
- HRAS (HRas proto-oncogene, GTPase)
- ICAM1 (intercellular adhesion molecule 1)
- ICAM3 (intercellular adhesion molecule 3)
- ICAM4 (intercellular adhesion molecule 4 (Landsteiner-Wiener blood group))
- ICAM5 (intercellular adhesion molecule 5)
- IDUA (alpha-L-iduronidase)
- IL12RB2 (interleukin 12 receptor subunit beta 2)
- IL23R (interleukin 23 receptor)
- IRF3 (interferon regulatory factor 3)
- IRF7 (interferon regulatory factor 7)
- IRF8 (interferon regulatory factor 8)
- KPNA4 (karyopherin subunit alpha 4)
- LAT2 (linker for activation of T cells family member 2)
- LIMK1 (LIM domain kinase 1)
- LMNTD2 (lamin tail domain containing 2)
- LRP5 (LDL receptor related protein 5)
- LRRC56 (leucine rich repeat containing 56)
- MAGI3 (membrane associated guanylate kinase, WW and PDZ domain containing 3)
- MRPL4 (mitochondrial ribosomal protein L4)
- NAB1 (NGFI-A binding protein 1)
- NEMP2 (nuclear envelope integral membrane protein 2)
- NOSIP (nitric oxide synthase interacting protein)
- OLFML3 (olfactomedin like 3)
- PDE4A (phosphodiesterase 4A)
- PHRF1 (PHD and ring finger domains 1)
- PPIL2 (peptidylprolyl isomerase like 2)
- PPP6R3 (protein phosphatase 6 regulatory subunit 3)
- PRDM1 (PR/SET domain 1)
- PRMT1 (protein arginine methyltransferase 1)
- PRR12 (proline rich 12)
- PRRG2 (proline rich and Gla domain 2)
- PTPN11 (protein tyrosine phosphatase non-receptor type 11)
- PTTG1 (PTTG1 regulator of sister chromatid separation, securin)
- RASSF7 (Ras association domain family member 7)
- RAVER1 (ribonucleoprotein, PTB binding 1)
- RCN3 (reticulocalbin 3)
- RIMBP3C (RIMS binding protein 3C)
- RNF212 (ring finger protein 212)
- RPH3A (rabphilin 3A)
- RPL6 (ribosomal protein L6)
- RRAS (RAS related)
- SCAF1 (SR-related CTD associated factor 1)
- SCT (secretin)
- SDF2L1 (stromal cell derived factor 2 like 1)
- SDK1 (sidekick cell adhesion molecule 1)
- SERBP1 (SERPINE1 mRNA binding protein 1)
- SLC26A1 (solute carrier family 26 member 1)
- SLC6A15 (solute carrier family 6 member 15)
- SLU7 (spliceosome associated SLU7)
- TMEM175 (transmembrane protein 175)
- TMEM80 (transmembrane protein 80)
- TNFAIP3 (TNF alpha induced protein 3)
- TNFSF4 (TNF superfamily member 4)
- TNIP1 (TNFAIP3 interacting protein 1)
- TYK2 (tyrosine kinase 2)
- UBE2L3 (ubiquitin conjugating enzyme E2 L3)
- YDJC (YdjC chitooligosaccharide deacetylase homolog)
- YPEL1 (yippee like 1)
- ZBED8 (zinc finger BED-type containing 8)
- ZGLP1 (zinc finger GATA like protein 1)

Genes annotated directly: confidence 2, TIGA (39):
AIF1 AP4B1 APOBEC4 ARPC5 ATP6V1F ATP6V1G2 BAG6 BCL2L15 CDK6 DCLRE1B DDX39B FLNC HIPK1 HLA-B IRF5 KCP KLHDC10 LST1 LTA LTB MCCD1 MICB NCF2 NCR3 NFKBIL1
PHTF1 PRRC2A PTPN22 RGL1 RSBN1 SLC25A13 SMG7 SPMIP1 SSMEM1 STAT1 STAT4 TMEM209 TNF TNPO3

Further genes annotated to more specific terms (10):
- BRD2 (bromodomain containing 2)
- BTNL2 (butyrophilin like 2)
- COL11A2 (collagen type XI alpha 2 chain)
- HLA-DOA (major histocompatibility complex, class II, DO alpha)
- HLA-DPA1 (major histocompatibility complex, class II, DP alpha 1)
- HLA-DPB1 (major histocompatibility complex, class II, DP beta 1)
- HLA-DRA (major histocompatibility complex, class II, DR alpha)
- LRRC18 (leucine rich repeat containing 18)
- TSBP1 (testis expressed basic protein 1)
- WDFY4 (WDFY family member 4)

Term: myositis
A myopathy characterized by muscle inflammation.
Identifier: DOID:633
Synonyms: focal myositides; Focal Myositis; Idiopathic Inflammatory Myopathies; Idiopathic Inflammatory Myopathy; Idiopathic Inflammatory Myositis; Infectious Myositides
Parent terms: is a myopathy; is a Inflammation
Child terms with annotated genes: polymyositis (11)
